Organism: Homo sapiens
Source: miEAA, NPInter precursor

microRNAs (4):
hsa-mir-181d hsa-mir-26a-1 hsa-mir-421 hsa-mir-99a

microRNA set: CTC1
